# flotillin complex

Organism: Drosophila melanogaster
Source: Gene Ontology annotations
Aspect: cellular component
Evidence codes: IBA biological aspect of ancestor; NAS non-traceable author statement

A protein complex that contains flotillin-1 and flotillin-2, and may contain associated proteins. Flotillins associate into membrane microdomains resembling caveolae.

Genes annotated directly (2):
- Flo1 (Flotillin 1): part of, NAS PMID:9573373; IBA
- Flo2 (Flotillin 2): part of, NAS PMID:9573373; IBA

Identifier: GO:0016600
Parent terms: is a plasma membrane protein complex; part of caveola
